# DMS273 LUNG

Organism: Homo sapiens
Source: Enrichr library Cancer Cell Line Encyclopedia
Set type: genes highly expressed in a cancer cell line relative to other lines
Resource: https://portals.broadinstitute.org/ccle/home

Genes (187):
SETDB1, GABRA5, PAK5, PEG3-AS1, FAM162B, RGS16, ZNF684, MTURN, CNNM1, GNAL, CDC42SE1, CDH7, ADAM11, LHFPL3, PSMD4, CA4, PRUNE1, NHLH1, BRINP1, LBX1-AS1, PCDH8, PSTPIP1, GALNT17, SLC17A7, ARNT,
LOC100507468, PLAAT1, MINDY1, ENSA, ENOX1, RASL10A, ECRG4, CSMD3, CA10, ZNF282, ZFP69, SH3GL2, SHF, MFSD2A, EMILIN3, NALF2, FAM43B, TMEM74, GABBR2, OTUD7A, SSTR2, C1orf56, RLF, ANOS1, NRSN1,
HEPACAM2, ZNF687, PAQR9, LOC100506388, CHODL, GAP43, ADCYAP1R1, SNORA74A, SLN, CERS2, HBE1, ZNF423, RFX5, LOC282997, SYNGR4, KCNJ3, ZNF556, FBLL1, ATP2B3, LINC00471, NEUROD2, FEZF2, PRRG3, ZIC3, CAMKV,
RRAGC, PRL, OPRK1, RIMS4, RIMS3, SMAP2, EXO5, RPRML, LINC02078, PLPPR1, ZDHHC22, CARTPT, LYSMD1, HPCA, PEG3, GPR88, ATOH7, ZMPSTE24, CCM2L, VPS72, RASL11B, TAFA4, PCYT1B, PPIE, SCMH1,
NECTIN3-AS1, MYOCD, PRDM13, NGB, RASL10B, ANKRD7, MYCL, TARS2, AANAT, PTCHD1, PRDM6, FOXL2, PABPC4, ANKRD13B, MFAP4, UTP11, LOC643923, CFAP61, SNHG9, REC8, LOC100287765, GABRB2, IP6K3, PPT1, LOC389023,
LOC100507670, LOC100505481, M1, CTPS1, TRIT1, CNTN2, ESYT3, CYYR1, KCNQ4, SYNPR, PI4KB, EDA, LPL, SRPK3, NFYC, LOC100507672, MRPS27, ROR2, LOC100128640, TRIM9, THRSP, DAND5, NEFM, CACNA2D2, CDKAL1,
FCSK, NEUROD1, PPP1R17, P2RY14, NDUFS5, CBLN1, EMX1, RIPPLY2, PPIEL, AKIRIN1, RHBDL3, NEXMIF, MLIP, IGSF11, CHRNA1, POU3F1, MRAP2, ZFP69B, GOLPH3L, RCOR2, SLC24A4, PSMB4, LOC100134361, CALN1, DPP10,
LOC100130557, SIX6, MAN1C1, ADAMTS8, RND2, NEUROD6, LOC100505875, RBFOX3, SOWAHA, MGC2889, OLIG1, BHLHE22
